Organism: Homo sapiens
Source: Rat Genome Database disease ontology annotations
Evidence codes: IAGP association of genotype and phenotype

Genes annotated directly (2):
- POLG (DNA polymerase gamma, catalytic subunit): IAGP from ClinVar PMID:11555352; IAGP from ClinVar PMID:12210792; IAGP from ClinVar PMID:14745080; 11 more
- TYMP (thymidine phosphorylase): IAGP from ClinVar; IAGP from ClinVar PMID:10852545; IAGP from ClinVar PMID:14720311; 3 more

Further genes annotated to more specific terms (8):
LIG3, RRM2B, LOC130067861, SCO2, MT-TK, LOC130067862, MT-TW, NCAPH2

Disease: Mitochondrial DNA Depletion Syndrome, MNGIE Type
Identifier: DOID:9001263
Synonyms: MEPOP; mitochondrial neurogastrointestinal encephalopathy; MNGIE; MNGIE phenotype; MNGIE syndrome; myoneurogastrointestinal encephalopathy syndrome
Parent terms: is a mitochondrial DNA depletion syndrome
Child terms with annotated genes: mitochondrial DNA depletion syndrome 8b (2); mitochondrial DNA depletion syndrome 20 (1); mitochondrial DNA depletion syndrome 1 (4); mitochondrial DNA depletion syndrome 4B (1); mitochondrial DNA depletion syndrome 8A (8)
